# sensory perception of pain

Organism: Mus musculus
Source: Gene Ontology annotations
Aspect: biological process
Evidence codes: IBA biological aspect of ancestor; IDA direct assay; IEA electronic annotation; IGI genetic interaction; IMP mutant phenotype; ISO sequence orthology; ISS sequence or structural similarity; TAS traceable author statement

The series of events required for an organism to receive a painful stimulus, convert it to a molecular signal, and recognize and characterize the signal. A painful stimulus is any physical or chemical event that has the potential to cause tissue damage (actual or perceived) and activates the nociceptive system.

Genes annotated directly (54):
- Aloxe3 (arachidonate lipoxygenase 3): involved in, ISS; ISO; IEA
- Aqp1 (aquaporin 1): acts upstream of or within, IMP PMID:16476579
- Cacna1e (calcium channel, voltage-dependent, R type, alpha 1E subunit): acts upstream of or within, IMP PMID:19726083
- Ccl2 (C-C motif chemokine ligand 2): involved in, IDA PMID:29993042
- Ccr2 (C-C motif chemokine receptor 2): acts upstream of or within, IMP PMID:12808141 | involved in, IMP PMID:29993042
- Cdk5 (cyclin dependent kinase 5): acts upstream of or within, IMP PMID:17194758
- Chrna4 (cholinergic receptor, nicotinic, alpha polypeptide 4): acts upstream of or within, IMP PMID:10235262; TAS PMID:10964949
- Chrnb2 (cholinergic receptor nicotinic beta 2 subunit): acts upstream of or within, IMP PMID:10235262
- Dlg2 (discs large MAGUK scaffold protein 2): acts upstream of or within, IMP PMID:12890763
- Filip1 (filamin A interacting protein 1): acts upstream of or within, IMP PMID:39961470
- Fto (FTO alpha-ketoglutarate dependent dioxygenase): involved in, ISO
- Gip (gastric inhibitory polypeptide): acts upstream of or within, IDA PMID:16822587
- Gm14376: acts upstream of or within, IDA PMID:37236343
- Grin1 (glutamate receptor, ionotropic, NMDA1 (zeta 1)): acts upstream of or within, IMP PMID:12832526
- Grin2a (glutamate receptor, ionotropic, NMDA2A (epsilon 1)): acts upstream of or within, IMP PMID:10694228; IMP PMID:10771345
- Grm1 (glutamate receptor, metabotropic 1): involved in, IMP PMID:11356865
- Grm3 (glutamate receptor, metabotropic 3): involved in, TAS PMID:11099825
- Hoxb8 (homeobox B8): acts upstream of or within, IMP PMID:18430798
- Hoxd1 (homeobox D1): acts upstream of or within, IMP PMID:21151121
- Iapp (islet amyloid polypeptide): acts upstream of or within, IMP PMID:9838101
- Kcna2 (potassium voltage-gated channel, shaker-related subfamily, member 2): involved in, ISS; ISO; IEA
- Kcnd2 (potassium voltage-gated channel, Shal-related family, member 2): involved in, IMP PMID:18045912
- Kcnip3 (Kv channel interacting protein 3, calsenilin): acts upstream of or within, IMP PMID:11792319
- Kcnk4 (potassium channel, subfamily K, member 4): involved in, IMP PMID:19279663
- Mapk1 (mitogen-activated protein kinase 1): involved in, ISO
- Mapk3 (mitogen-activated protein kinase 3): involved in, IMP PMID:11356865
- Mc1r (melanocortin 1 receptor): acts upstream of or within, IMP PMID:12663858
- Mecp2 (methyl CpG binding protein 2): acts upstream of or within, IMP PMID:18321864
- Mme (membrane metallo endopeptidase): involved in, IMP PMID:9751784
- Ndn (necdin, MAGE family member): acts upstream of or within, IMP PMID:16049186
- Ngf (nerve growth factor): acts upstream of or within, IMP PMID:8137419
- Nipsnap1 (nipsnap homolog 1): involved in, IMP PMID:22311985
- Nlgn2 (neuroligin 2): involved in, IMP PMID:19016888
- Npy1r (neuropeptide Y receptor Y1): acts upstream of or within, IMP PMID:11206547
- Nrg1 (neuregulin 1): acts upstream of or within, IMP PMID:20561508
- Oprk1 (opioid receptor, kappa 1): involved in, IMP PMID:9463367; IBA
- Oprl1 (opioid receptor-like 1): involved in, IMP PMID:12217419; IGI with Pnoc PMID:19448152; IGI with Nipsnap1 PMID:22311985; IBA
- Oprm1 (opioid receptor, mu 1): involved in, IMP PMID:9037090; IBA
- P2rx4 (purinergic receptor P2X, ligand-gated ion channel 4): involved in, ISO
- P2rx7 (purinergic receptor P2X, ligand-gated ion channel, 7): involved in, IMP PMID:15777864
- Penk (preproenkephalin): acts upstream of or within, IMP PMID:8849726 | involved in, IBA; ISO
- Pnoc (prepronociceptin): involved in, IGI with Pnoc PMID:19448152; IGI with Nipsnap1 PMID:22311985; IBA
- Pomk (protein-O-mannose kinase): acts upstream of or within, IMP PMID:21746835
- Prdm12 (PR domain containing 12): acts upstream of or within, ISO PMID:26005867 | involved in, IMP PMID:30917305; IMP PMID:33789102; IMP PMID:34961757; IEA
- Prx (periaxin): involved in, IMP PMID:10839370
- Ptges (prostaglandin E synthase): involved in, IMP PMID:12835414
- Retreg1 (reticulophagy regulator 1): involved in, ISS; IEA; ISO
- Rnf170 (ring finger protein 170): acts upstream of or within, ISS PMID:26433933
- Scn11a (sodium channel, voltage-gated, type XI, alpha): involved in, IMP PMID:24036948; IBA; IEA; ISO
- Scn9a (sodium channel, voltage-gated, type IX, alpha): involved in, ISS; IBA; IEA; ISO
- Slc45a4 (solute carrier family 45, member 4): involved in, IMP PMID:40836097; IEA; ISO
- Tac1 (tachykinin 1): acts upstream of or within, IMP PMID:9537322
- Trpa1 (transient receptor potential cation channel, subfamily A, member 1): involved in, IEA; ISO
- Trpv1 (transient receptor potential cation channel, subfamily V, member 1): acts upstream of or within, IMP PMID:10764638

Genes annotated directly: involved in, IBA (9):
Scn2a, Pdyn, Scn10a, Arrb2, Scn5a, Scn1a, Scn3a, Scn8a, Scn4a

Further genes annotated to more specific terms (33):
- Grm8 (glutamate receptor, metabotropic 8)
- Ntrk1 (neurotrophic tyrosine kinase, receptor, type 1)
- Tlr4 (toll-like receptor 4)
- Ephb1 (Eph receptor B1)
- Ano1 (anoctamin 1, calcium activated chloride channel)
- Grin2b (glutamate receptor, ionotropic, NMDA2B (epsilon 2))
- Lxn (latexin)
- Ntsr1 (neurotensin receptor 1)
- Htr2a (5-hydroxytryptamine (serotonin) receptor 2A)
- Tnf (tumor necrosis factor)
- Phf24 (PHD finger protein 24)
- Cacnb3 (calcium channel, voltage-dependent, beta 3 subunit)
- Tac4 (tachykinin 4)
- Fyn (Fyn proto-oncogene, Src family tyrosine kinase)
- Chrna5 (cholinergic receptor, nicotinic, alpha polypeptide 5)
- Scrn3 (secernin 3)
- Adora1 (adenosine A1 receptor)
- Comt (catechol-O-methyltransferase)
- Il18 (interleukin 18)
- Cxcr4 (C-X-C motif chemokine receptor 4)
- Kcna1 (potassium voltage-gated channel, shaker-related subfamily, member 1)
- Bace1 (beta-site APP cleaving enzyme 1)
- Tmem120a (transmembrane protein 120A)
- Asic3 (acid-sensing ion channel 3)
- Htr7 (5-hydroxytryptamine (serotonin) receptor 7)
- Nr2f6 (nuclear receptor subfamily 2, group F, member 6)
- Disc1 (disrupted in schizophrenia 1)
- Mmp24 (matrix metallopeptidase 24)
- Cartpt (CART prepropeptide)
- Cxcl12 (C-X-C motif chemokine ligand 12)
- Calca (calcitonin/calcitonin-related polypeptide, alpha)
- Pawr (pro-apoptotic WT1 regulator)
- Itga2 (integrin alpha 2)

Identifier: GO:0019233
Parent terms: is a sensory perception
Child terms with annotated genes: detection of temperature stimulus involved in sensory perception of pain (28); detection of mechanical stimulus involved in sensory perception of pain (23); detection of chemical stimulus involved in sensory perception of pain (4)
